Chelon labrosus: curated Gene Ontology annotations
Source: UniProt-GOA
Evidence codes: ISS sequence or structural similarity

11-cis retinal binding (molecular function, GO:0005502)
- rho (Rhodopsin): enables, ISS

G protein-coupled photoreceptor activity (molecular function, GO:0008020)
- rho: enables, ISS

G protein-coupled opsin signaling pathway (biological process, GO:0016056)
- rho: involved in, ISS

absorption of visible light (biological process, GO:0016038)
- rho: involved in, ISS

transducin-mediated opsin signaling pathway (biological process, GO:0141190)
- rho: involved in, ISS

membrane (cellular component, GO:0016020)
- rho: located in, ISS

photoreceptor disc membrane (cellular component, GO:0097381)
- rho: located in, ISS

plasma membrane (cellular component, GO:0005886)
- rho: located in, ISS
